GO term: stress-induced mitochondrial fusion
Species: Mus musculus
Database: Gene Ontology annotations
Description: Merging of two or more mitochondria within a cell to form a single compartment, as a result of a disturbance in cellular homeostasis.
Identifier: GO:1990046
Parent terms: is a mitochondrial fusion; is a cellular response to stress
Aspect: biological process
Evidence codes: IEA electronic annotation; IMP mutant phenotype; ISO sequence orthology; ISS sequence or structural similarity

Genes annotated directly (2):
- Stoml2 (stomatin (Epb7.2)-like 2): involved in, IMP PMID:19360003
- Thg1l (tRNA-histidine guanylyltransferase 1-like (S. cerevisiae)): involved in, ISS; IEA; ISO
